Transcription factor: Bhlha15 (basic helix-loop-helix family, member a15) (part 4 of 4)
Species: Mus musculus
Database: UniBind robust binding sites
Method: ChIP-seq peaks with a well-placed motif match, within 1000 bases of a transcription start site; from most of the collection's experiments

Genes with a site, most supported first, continued:
Zar1, Slc10a4-ps, Nipal1, Slain2, ENSMUSG00000052154, Slc10a4, Zar1-ps, Fryl, Ociad1, Ociad2, Dcun1d4, Sgcb, Gm43799, 1700019F05Rik, Gm43415, Snora26, Dancr, Gm43416, ENSMUSG00000106735, Rasl11b, Scfd2, Chic2, Exoc1, Spmap2l, Hopx,
ENSMUSG00000087541, Polr2b, Noa1, Igfbp7, Adgrl3, Cenpc1, Uba6, Ythdc1, Csn1s2b, Mob1b, Dck, Adamts3, Rassf6, Cxcl15, Ereg, Gm19610, Areg, Btc, Parm1, 1700063O14Rik, ENSMUSG00000060183, Gm2673, Scarb2, Stbd1, Ccdc158,
Sowahb, Septin11, Gm43173, Cxcl13, Fras1, ENSMUSG00000106263, Bmp2k, Gm9484, Gm2861, Prdm8, ENSMUSG00000045238, ENSMUSG00000089809, Vamp9, Hnrnpd, Hnrnpdl, Sec31a, 5430416N02Rik, ENSMUSG00000098711, ENSMUSG00000098793, Gm42690, ENSMUSG00000088742, Mrps18c, Helq, Gm43511, Gpat3,
ENSMUSG00000087611, Nkx6-1, Wdfy3, ENSMUSG00000106492, Ptpn13, Aff1, Gm43333, Pkd2, Lrrc8d, Barhl2, Glmn, Rpap2, Gfi1, ENSMUSG00000090030, Ube2d2b, Dr1, Pigg, Gm43081, ENSMUSG00000072769, Tmem271rt, Pcgf3, Tmem175, Gak, Idua, Fgfrl1,
Rnf212, ENSMUSG00000093479, Zfp1007, Gm15446, Chfr, P2rx2, Lrcol1, Fbrsl1, Gm42596, Galnt9, Ddx51, Noc4l, Mir7026, Ep400, Gm15559, Pus1, Chek2, Hscb, Ccdc121rt3, ENSMUSG00000093637, Crybb3, 2900026A02Rik, Gm42161, Gm43094, Sgsm1,
Gm43353, Mir7229, 1700069L16Rik, Ficd, Sart3, Iscu, Svop, Alkbh2, Ung, Acacb, Foxn4, Mmab, Mvk, Fam222a, Tchp, Ankrd13a, 4930515G01Rik, Gm57857, 2210016L21Rik, Hnf1a, Acads, Pop5, Rnf10, Coq5, Dynll1,
ENSMUSG00000086368, Triap1, Gatc, ENSMUSG00000107353, Pxn, Gcn1, Rab35, 1110006O24Rik, Mir7030, Bicdl1, Srrm4, Suds3, ENSMUSG00000086047, Vsig10, ENSMUSG00000072688, Wsb2, Rfc5, ENSMUSG00000086075, Ksr2, Nos1, Fbxo21, ENSMUSG00000088085, Gm9754, Med13l, ENSMUSG00000085708,
Tbx3os1, Rbm19, Plbd2, Slc8b1, Drc10, Tpcn1, Ddx54, Rita1, Gm43579, Rasal1, Gm15749, Oas1f, Rpl6, Gm26205, Hectd4, Trafd1, Gm42020, Tmem116, Erp29, Mapkapk5, Adam1a, Gm42878, Aldh2, Gm42879, Acad12,
Acad10, Brap, Mir7031, Sh2b3, ENSMUSG00000104872, Pheta1, ENSMUSG00000104719, LOC118568726, Pptc7, Vps29, Rad9b, Arpc3, Gm15846, Gm43360, Atp2a2, P2rx4, Anapc5, Rnf34, Kdm2b, A930024E05Rik, ENSMUSG00000080836, Rhof, Setd1b, AI480526, Bcl7a,
ENSMUSG00000087336, Mlxip, Gm15747, Lrrc43, Gm15751, Diablo, Gm49027, Vps33a, Zcchc8, Hcar1, Denr, Ccdc62, Mir7032, Abcb9, Ogfod2, ENSMUSG00000085433, Arl6ip4, Sbno1, ENSMUSG00000099144, Gm37415, Kmt5a, Rilpl1, Gm43034, Ddx55, Tctn2,
Atp6v0a2, Ccdc92, Zfp664, Rflna, Gm42838, Ncor2, Scarb1, Ubc, Gm10382, Dhx37, Bri3bp, Aacs, Tmem132b, Tmem132d, Rimbp2, Ran, ENSMUSG00000104681, Nipsnap2, Psph, Nupr2, Asl, Tpst1, ENSMUSG00000104987, Auts2, 4930563F08Rik,
Gtf2ird1, Gm42882, Clip2, Gm42884, Rfc2, Limk1, Cldn4, Cldn3, Wbscr25, Abhd11, Gm43372, Abhd11os, Bud23, Dnajc30, Mlxipl, Tbl2, Bcl7b, Baz1b, Fzd9, Trim50, Mir7033, Por, Tmem120a, Styxl1, Mdh2,
Hspb1, Ywhag, Ssc4d, Upk3bl, Gm15701, Mir7035, Polr2j, Orai2, Prkrip1, Sh2b2, Cux1, Fis1, Vgf, Trim56, Muc3a, Ufsp1, ENSMUSG00000106058, Slc12a9, Ephb4, Mir6418, Epo, Gnb2, ENSMUSG00000090873, ENSMUSG00000029720, Fbxo24,
Irs3, Sp110-ps2, Nyap1, Spacdr, Ppp1r35, Cops6, Ap4m1, Mcm7, Mblac1, Lamtor4, Trappc14, 6330418K02Rik, Gpc2, Stag3, Gm43720, Zfp157, Zfp68, Gm42815, A430033K04Rik, Fam20c, Foxl3, Pdgfa, 6330403L08Rik, Dnaaf5, Cox19,
Gper1, Chlsn, Uncx, Micall2, Tmem184a, Psmg3, Gm26938, Mad1l1, Mrm2, Nudt1, Chst12, Ttyh3, Amz1, Gna12, Foxk1, Radil, Slc29a4, Fbxl18, Actb, ENSMUSG00000090981, Spdye4b, Rbak, Ints15, Gm42501, Grid2ip,
Kdelr2, Gm20635, Daglb, Fam220a, Smim10l3, Cyth3, Tecpr1, Gm43267, Bri3, Gm15708, Baiap2l1, Dmrt1i, Nptx2, Arpc1a, Arpc1b, Pdap1, Bud31, Zfp655, Rnf6, Cdk8, Rpl21, Rasl11a, Gtf3a, Lnx2, Polr1d,
Gsx1, Pdx1, Cdx2, Slc46a3, Mtus2, Gm15721, Ubl3, 2210417A02Rik, Gm15409, ENSMUSG00000108207, Gm42791, 5930430L01Rik, Hmgb1, Gm42787, Gm43152, Gm15997, Hsph1, B3glct, Brca2, N4bp2l1, N4bp2l2, Pds5b, Kl, ENSMUSG00000097321, Rfc3,
Gm42642, Casd1, Pon2, Asb4, Pdk4, Slc25a13, Sem1, Gm44094, Dlx5, C1galt1, Rpa3, Gm45062, Coxfa4, Thsd7a, Gpr85, Mdfic, Tes, Gm15473, Gm29591, Met, St7, ENSMUSG00000098525, ENSMUSG00000098874, Kcnd2, Tspan12,
Gm30270, Cadps2, Wasl, Tmem229a, Pot1a, Zfp800, Arf5, Snd1, Prrt4, Impdh1, Flnc, Atp6v1f, Kcp, ENSMUSG00000097137, Tnpo3, Strip2, Smkr-ps, ENSMUSG00000065343, 1700012C14Rik, ENSMUSG00000086542, Cep41, Copg2, ENSMUSG00000085321, Gm37728, Mkln1,
Mkln1os, Plxna4, Gm42895, Chchd3, Slc35b4, Akr1b10, Agbl3, Cyren, Wdr91, Nup205, 1700065J11Rik, Mtpn, Chrm2, 9330158H04Rik, Ubn2, Luc7l2, Clec2l, Tbxas1, Hipk2, Parp12, 4930599N23Rik, Kdm7a, Gm49041, Slc37a3, Adck2,
Ndufb2, Gm16272, Braf, Tmem178b, Gm26833, Agk, Dennd11, Prss59, Gm37878, Trpv6, Fam131b, Zyx, Gm44284, Or10ac1, Tcaf1, Tpk1, Cul1, ENSMUSG00000052241, Pdia4, Zfp398, Zfp783, Zfp746, Repin1, Gm44965, AI854703,
Tmem176a, Tmem176b, Tra2a, Ccdc126, Fam221a, Pals2, Osbpl3, Spmip4, Mir148a, Nfe2l3, Skap2, Gm44077, ENSMUSG00000085412, Hoxa1, Hotairm1, ENSMUSG00000098537, 5730596B20Rik, Hoxa4, Hoxa6, Hoxa7, Mir196b, Hoxa10, Hoxa13, Hibadh, Gm24355,
Gm16499, Tril, Chn2, ENSMUSG00000086946, Prr15, 9130019P16Rik, Wipf3, Znrf2, Nod1, Adcyap1r1, Pde1c, Avl9, Ppm1k, Pyurf, Lancl2, Vopp1, Fam13a, Gprin3, Snca, Atoh1, Prdm5, ENSMUSG00000085689, Mad2l1, ENSMUSG00000047905, Igkv6-25,
Thnsl2, Krcc1, Mir8112, Rmnd5a, Rnf103, Chmp3, ENSMUSG00000107406, Immt, Gm44771, Usp39, 0610030E20Rik, Gm45051, Tmsb10, Gm24533, Suclg1, Ctnna2, Reg1, Gcfc2, Gm44202, Tacr1, Pole4, Hk2, Gm32591, Dok1, Tlx2,
Pcgf1, ENSMUSG00000079511, Ccdc142, Wbp1, Ino80b, Dguok, ENSMUSG00000099263, Vax2, Vax2os, ENSMUSG00000098848, Ankrd53, 1700124L16Rik, Tex261, Nagk, Zfp638, ENSMUSG00000107926, Exoc6b, Gm43957, Spr, Spr-ps1, Emx1, Sfxn5, Rab11fip5, Noto, Smyd5,
Fbxo41, Alms1, ENSMUSG00000106784, Figla, Tgfa, Timcc, Pcyox1, Tia1, Pcbp1, Gmcl1, Gm44036, Anxa4, Prokr1, Aplf, E230015B07Rik, Efcc1, Gm44210, Cnbp, ENSMUSG00000107798, Hmces, Gm26636, H1f10, Gm5577, ENSMUSG00000106591, Rab7,
Rpn1, Eefsec, ENSMUSG00000107561, Gm44170, Kbtbd12, Mgll, ENSMUSG00000097730, Gm43937, Abtb1, Gm15612, Podxl2, Plxna1, Txnrd3, Vmn1r53, Zxdc, Klf15, Aldh1l1, Gm44105, Iqsec1, Nup210, Gm14573, Gm44002, ENSMUSG00000097693, 1810044D09Rik, Gm45217,
Slc6a6, Nr2c2, Mrps25, Rbsn, Adamts9, ENSMUSG00000045095, Slc25a26, Lrig1, Eogt, Gm44065, Gm26175, Tmf1, Uba3, Frmd4b, Mitf, Gm20696, Eif4e3, ENSMUSG00000107558, Gm44116, Shq1, Il5ra, Trnt1, Crbn, Lrrn1, Bhlhe40,
0610040F04Rik, Grm7, Gm20387, Oxtr, Srgap3, Gm44081, Cpne9, Brpf1, Gm43935, Gm15492, Ttll3, Creld1, Prrt3, Vhl, Irak2, Tatdn2, Ghrl, Gm44033, Atp2b2, Slc6a1, Atg7, Tamm41, Syn2, ENSMUSG00000097486, Timp4,
Tsen2, Mkrn2os, Cand2, Mbd4, Ift122, Gm44103, Alox5, Rassf4, Tmem72, Cxcl12, Gm45083, Hnrnpf, Gm43863, Rasgef1a, Csgalnact2, Ret, Bms1, Zfp248, Ankrd26, Cacna1c, Dcp1b, Lrtm2, Wnt5b, Fbxl14, Rad52,
ENSMUSG00000097831, Ninj2, Ccdc77, Tmem121b, Cecr2, Bcl2l13, Gm4651, Pex26, Tuba8, Slc6a12, Phc1, Rimklb, Gm16557, Foxj2, Gm26826, Pex5, Phb2, Emg1, Mir200c, Mir141, Gm15884, Gm29008, Eno2, Spsb2, Acrbp,
4930557K07Rik, Iffo1, Gapdh, ENSMUSG00000030337, Tapbpl, Scnn1a, Plekhg6, Cd9, ENSMUSG00000101162, ENSMUSG00000102771, Kcna1, Ccnd2, Tspan9, ENSMUSG00000056771, Tead4, Gm44190, Itfg2, Gm44000, Gm26160, Clec2d, Gm47861, Magohb, Gm44958, Gm18688, Smim10l1,
Gm17088, Mansc1, Gpr19, 2810454H06Rik, Hebp1, Fam234b, Emp1, H2aj, ENSMUSG00000105415, Rerg, Eps8, Strap, Mgst1, Pik3c2g, Plekha5, Ldhb, Kcnj8, Abcc9, Cmas, Etnk1, 4930579D09Rik, Irag2, Etfrf1, Dnai7, Kras,
Gm15706, Lmntd1, Bhlhe41, Itpr2, Fgfr1op2, Ints13, Stk38l, Pthlh, Ccdc91, ENSMUSG00000072660, ENSMUSG00000063171, Tmtc1, Ipo8, 2610017A05Rik, Caprin2, Sinhcaf, ENSMUSG00000085355, Resf1, Speer9-ps1, Myadm, Prkcg, Cacng7, Tmc4, Tsen34, Mboat7,
Ttyh1, 9430041J12Rik, Leng8, D030047H15Rik, Leng9, Cdc42ep5, Rdh13, Eps8l1, Gm15494, Ppp6r1, Gm44878, Hspbp1, Cox6b2, Il11, Tmem238, Zfp628, Nat14, ENSMUSG00000109549, Gm45069, Zfp667, Gm16307, Peg3, Usp29, ENSMUSG00000098657, Zfp954,
Gm44697, Zfp772, ENSMUSG00000082872, Zfp329, Zfp110, Trim28, Mzf1, Snord23, ENSMUSG00000109984, Napa, Kptn, Meis3, Bbc3, Zc3h4, Tmem160, Arhgap35, Gm44589, Ap2s1, Slc1a5, Dact3, 9330104G04Rik, Gng8, ENSMUSG00000108671, Calm3, Pnma8b,
Pnma8a, ENSMUSG00000108807, Mypop, ENSMUSG00000074355, Sympk, Dmpk, Gipr, Gm25134, Ppm1n, Gm44698, Ercc1, Polr1g, Klc3, Ckm, A930016O22Rik, Mark4, Gm45167, Exoc3l2, Trappc6a, Bloc1s3, Gemin7, Nectin2, Gm45114, Bcam, Gm26600,
Cblc, Gm16175, Gm19345, Pvr, ENSMUSG00000090075, Zfp108, Zfp61, Smg9, Zfp428, Phldb3, ENSMUSG00000097215, Mir7046, Grik5, Mir6537, ENSMUSG00000108523, Zfp526, Dedd2, Erf, Megf8, B3gnt8, Tgfb1, Hnrnpul1, Cyp2s1, Gm46015, Mia,
Gm21983, Itpkc, Ltbp4, Sertad3, Pld3, Ttc9b, Eid2, Eid2b, Supt5, Zfp36, Gm44710, Nccrp1, Acp7, Fbxo27, Fbxo17, Mrps12, Sars2, Ccer2, Hnrnpl, Actn4, Fam98c, ENSMUSG00000099098, Ggn, Kcnk6, Ppp1r14a,
Dpf1, Sipa1l3, Zfp30, Zfp568, Zfp14, Zfp82, Zfp382, Tbcb, Polr2i, Nfkbid, ENSMUSG00000109467, Kmt2b, Mir3569, Etv2, Rbm42, Haus5, Gm21982, Tmem147, Tmem147os, Ffar2, Usf2, Gm17077, ENSMUSG00000097750, Lsr, Fam187b,
Fxyd1, Lgi4, Hpn, Scn1b, Gm10640, Gramd1a, Pdcd2l, Gpi1, Gm12758, ENSMUSG00000086526, ENSMUSG00000078380, Garre1, Chst8, Gm45091, ENSMUSG00000108575, Rhpn2, Rgs9bp, Ankrd27, Dpy19l3, Zfp507, E130304I02Rik, Zfp536, Gm30684, Ccne1, 1600014C10Rik,
ENSMUSG00000108332, Plekhf1, Zfp619, Gm33989, 2610021A01Rik, Gm44814, Klk11, Klk8, 2310002F09Rik, Klk1b11, ENSMUSG00000062073, 1700028J19Rik, 2410002F23Rik, Gm28496, Shank1, ENSMUSG00000108322, Emc10, Garin5a, Mir7053, Pold1, Gm18256, Pnkp, Ptov1, Fuz, ENSMUSG00000109198,
Ap2a1, Scaf1, Rcn3, Gm45669, Gm45713, Flt3l, Pth2, Tead2, Slc6a16, Slc6a21, Trpm4, Lin7b, Ruvbl2, Tulp2, Gm45808, Gm45564, 0610005C13Rik, Fgf21, Gm45437, ENSMUSG00000110357, Dbp, Sphk2, Rpl18, Sack1e, ENSMUSG00000003271,
Grin2d, Kdelr1, Tmem143, Syngr4, Odad1, Abcc6, Myod1, Sergef, Gtf2h1, Hps5, Ldha, Uevld, Misfa, Gm32031, Spty2d1, Tmem86a, Gm45474, Zdhhc13, Fancf, Gas2, Ube3a, Gm44644, Magel2, Mkrn3, Peg12,
Chrna7, Gm27252, Klf13, Mtmr10, Gm45212, Nsmce3, 1810049I09Rik, Tjp1, Tars3, Pcsk6, Gm20684, Selenos, Gm45081, Chsy1, Gm44752, Lrrk1, Aldh1a3, ENSMUSG00000109039, Asb7, Lins1, Adamts17, Synm, Gm45102, Igf1r, Arrdc4,
Gm44946, Nr2f2, Mctp2, Gm44552, Gm44686, Fam174b, ENSMUSG00000091890, Slco3a1, Gm44835, AU020206, Klhl25, Aen, Mfge8, Abhd2, ENSMUSG00000108387, Polg, ENSMUSG00000108599, ENSMUSG00000108616, Gm45168, Gm45169, Rhcg, Mesp1, Anpep, Ap3s2, ENSMUSG00000097699,
Sema4b, Cib1, Gdpgp1, Ttll13, Ngrn, Prc1, Rccd1, Unc45a, Hddc3, Fes, Furin, Gm44851, Crtc3, Iqgap1, Zscan2, Zfp592, Gm44967, Pde8a, Cpeb1, ENSMUSG00000109401, Whamm, Gm18806, 3110040N11Rik, Gm45845, Gm45016,
Bnc1, ENSMUSG00000052779, ENSMUSG00000108861, Gm10610, Mesd, Gm49493, Abhd17c, ENSMUSG00000097016, Zfand6, 2610206C17Rik, Ctsc, Rab38, Fzd4, Me3, ENSMUSG00000092071, Hikeshi, Picalm, 2310010J17Rik, Ccdc89, Crebzf, Tmem126b, Dlg2, Pcf11, Rab30, ENSMUSG00000074024,
Fam181b, ENSMUSG00000054061, Tenm4, Mir6394, Usp35, Kctd21, Ndufc2, Aamdc, Clns1a, Rsf1os2, Aqp11, Capn5, ENSMUSG00000097749, Lrrc32, Thap12, ENSMUSG00000086477, Wnt11, Gm23479, Dgat2, Gm26705, Gdpd5, Klhl35, Tpbgl, ENSMUSG00000097974, Xrra1,
Spcs2, ENSMUSG00000108985, Pold3, Lipt2, Pgm2l1, Gm34821, Ucp2, Rab6a, Mrpl48, Arhgef17, P2ry2, ENSMUSG00000083121, Atg16l2, Stard10, ENSMUSG00000110195, Clpb, Inppl1, Folr2, Il18bp, Xntrpc, Rnf121, Xndc1, Rhog, Stim1, Trim68,
Gm45527, Cckbr, Cavin3, Gm45667, Smpd1, Apbb1, Trim3, Arfip2, ENSMUSG00000089847, Gm45799, Dnhd1, Mrpl17, Syt9, Gm44773, Cyb5r2, Gm5053, Or10a3n, Ric3, ENSMUSG00000109107, Dennd2b, Akip1, Tmem9b, 4930431P19Rik, Nrip3, Scube2,
Ipo7, Zfp143, ENSMUSG00000073867, Sbf2, Adm, Ctr9, Eif4g2, Zbed5-ps, Galnt18, Usp47, Dkk3, Parva, Rassf10, Bmal1, Btbd10, Far1, Copb1, Cyp2r1, Calca, ENSMUSG00000030664, Plekha7, Pik3c2a, ENSMUSG00000108461, Nucb2, Gm45151,
Xylt1, Gm45153, Arl6ip1, Gm45084, Smg1, 4930583K01Rik, Itpripl2, Tmc5, Ccp110, Knop1, Iqck, Gprc5b, Gm45792, Thumpd1, Lyrm1, Dcun1d3, Ldaf1, ENSMUSG00000109445, Mosmo, ENSMUSG00000097343, Eef2k, Slc68a2, Cdr2, Scnn1g, Cog7,
Gm44987, Ubfd1, Ears2, Ndufab1, Dctn5, Palb2, Gm45847, Gm45846, Slc5a11, Aqp8, Gm30717, Il4ra, Xpo6, Sbk1, Lat, Rabep2, Coro1a, Gdpd3, Tbx6, Ppp4c, Tlcd3b, Aldoa, Taok2, Tmem219, Cdipt,
Cdiptos, Mvp, Zg16, Zfp768, Zfp764l1, Zfp688, Prr14, Rnf40, Cfap119, Zfp629, Bcl7c, Mir762, Fbxl19, Orai3, Setd1a, Stx4a, Zfp668, Zfp646, Prss53, Gm21974, Vkorc1, Kat8, Fus, Trim72, ENSMUSG00000087530,
Itgad, Zfp696, Rusf1, Bag3, Inpp5f, Gm43580, Gm44674, Plpp4, Ate1, Nsmce4a, ENSMUSG00000050189, Plekha1, ENSMUSG00000086108, Htra1, Pstk, Gm44623, Chst15, Gm10584, Lhpp, Fam53b, Abraxas2, Ctbp2, Fgfr2, Edrf1, Uros,
Bccip, Dhx32, Fank1, Adam12, Dock1, Gm45532, Gm45278, Glrx3, Ppp2r2d, Mapk1ip1, Bnip3, Stk32c, Lrrc27, Gm45328, Pwwp2b, Inpp5a, Utf1, Zfp941, Urah, Scgb1c1, C330022C24Rik, Bet1l, Ric8a, Gm45785, Ifitm2,
Gm45717, B4galnt4, Pkp3, Sigirr, Ano9, Ptdss2, Hras, Lrrc56, Rassf7, Cdhr5, Sct, Gatd1, Slc25a22, Cracr2b, Tollip, Brsk2, Dusp8, Krtap5-2, Ctsd, Lsp1, Mrpl23, Ascl2, Cd81, R74862, Kcnq1,
Gm28821, ENSMUSG00000099240, Phlda2, Tnfrsf22, Osbpl5, Cttn, Gm14376, Fgf15, Insr, Arhgef18, Pex11g, Zfp358, Xab2, Pet100, Trappc5, Gm45231, Prr36, Lrrc8e, Ctxn1, Timm44, ENSMUSG00000087876, Cers4, Zfp958, Efnb2, ENSMUSG00000040467,
Arglu1, Mir7654, Nalf1, ENSMUSG00000105098, Tnfsf13b, Myo16, 9530052E02Rik, Rab20, ENSMUSG00000096957, Ankrd10, Mir7238, Arhgef7, Tex29, Gm15875, ENSMUSG00000092656, Sox1, Tubgcp3, 4931415C17Rik, Atp11a, Mcf2l, Mir9768, Cul4a, Pcid2, Grtp1, ENSMUSG00000099338,
ENSMUSG00000107742, Tfdp1, Gas6, Rasa3, Upf3a, Champ1, Coprs, Dlgap2, Kbtbd11, Agpat5, Gm10060, 6820431F20Rik, ENSMUSG00000110574, Fam90a1a, Nek5, Ckap2, Thsd1, Smim19, Slc20a2, Ap3m2, ENSMUSG00000054822, Kat6a, Ank1, Gm15816, Golga7,
Gm45412, Sfrp1, Tcim, Adam9, Tm2d2, Plekha2, ENSMUSG00000110148, Fgfr1, Plpp5, Ash2l, Hgsnat, Rnf170, Hook3, Gm45692, Thap1, Gm45647, Zfp703, Gm45371, Erlin2, Brf2, Rab11fip1, Mak16, Nrg1, Ubxn8, Gsr,
Gm26978, Rbpms, Leprotl1, Gm45269, Saraf, Dusp4, Eri1, Gm16793, Cldn23, Prag1, Lonrf1, Trmt9b, AI429214, ENSMUSG00000110236, Tusc3, Fgf20, Micu3, Mir7666, Zdhhc2, Vps37a, Cnot7, Mtmr7, Slc7a2, Pdgfrl, Mtus1,
Frg1, Fat1, ENSMUSG00000110409, Mtnr1a, Fam149a, Pdlim3, Ankrd37, Cfap97, Gm8575, Acsl1, Casp3, Primpol, Irf2, Gm16675, Enpp6, Rwdd4a, Trappc11, Wwc2, Tenm3, ENSMUSG00000110246, Aga, Hpgd, ENSMUSG00000109697, Sap30, Hmgb2,
ENSMUSG00000110289, Galnt7, Nek1, Cbr4, Cpe, Gm45242, Psd3, Sh2d4a, Csgalnact1, Ints10, Lzts1, Zfp930, ENSMUSG00000111594, Zfp964, Cilp2, Yjefn3, Ndufa13, Sugp1, Mau2, Nr2c2ap, ENSMUSG00000079033, Slc25a42, Armc6, Sugp2, Comp,
Crtc1, Klhl26, ENSMUSG00000110052, Rex1bd, Kxd1, Ssbp4, Gm45546, Pgpep1, Jund, Pde4c, Rab3a, Mpv17l2, Pik3r2, ENSMUSG00000100691, Mast3, Mir7240, Arrdc2, Kcnn1, ENSMUSG00000020887, Slc5a5, Use1, Nr2f6, Ankle1, Ano8, Gtpbp3,
Bst2, Tmem221, Slc27a1, Colgalt1, Jak3, B3gnt3, Fcho1, Rab8a, Gm16091, Nwd1, Sin3b, Large1, Hmgxb4, ENSMUSG00000074235, Nr3c2, Arhgap10, ENSMUSG00000097882, Slc10a7, Rbmxl1, Mmaa, ENSMUSG00000097174, Otud4, Anapc10, Abce1, Hhip,
Smarca5, ENSMUSG00000109587, Gm9725, Inpp4b, Il15, Tbc1d9, ENSMUSG00000074228, Pkn1, Adgre5, Adgrl1, Prkaca, Misp3, Mir1199, Gm26887, Gm37352, Zswim4, D8Ertd738e, Mri1, Rad23a, ENSMUSG00000003812, Mast1, Junb, Best2, Trir, Vps35,
Orc6, 4921524J17Rik, 1700051O22Rik, Dnaja2, Itfg1, Phkb, Gm23904, Lonp2, Gm22305, Siah1a, ENSMUSG00000074178, Zfp423, Heatr3, ENSMUSG00000055968, Mir7071, Gm45497, Nod2, Gm6658, Aktip, Gm45293, Irx3, ENSMUSG00000046413, Gm28516, Crnde, Mmp2,
ENSMUSG00000110534, Gnao1, ENSMUSG00000093005, Gm45873, Bbs2, Mt3, Mt2, Gm45774, Mt1, Herpud1, Gm15890, Arl2bp, Pllp, Cx3cl1, Ciapin1, Coq9, Polr2c, Dok4, Katnb1, Gm45758, Gm31036, Mmp15, Csnk2a2, Setd6, Got2,
Bean1, Gm45711, Cmtm1, Cmtm3, Cmtm4, Dync1li2, ENSMUSG00000110630, Terb1, Nae1, Ca7, Pdp2, Cbfb, ENSMUSG00000064494, Phaf1, Hsf4, Nol3, Matcap1, ENSMUSG00000110611, Elmo3, ENSMUSG00000099127, Fhod1, Slc9a5, Tppp3, Zdhhc1, Hsd11b2,
Ctcf, Agrp, Gm5914, Pard6a, Acd, Gfod2, Cenpt, Thap11, Nutf2, ENSMUSG00000110586, Pskh1, Lcat, Dpep2, Dus2, Ddx28, Slc7a6os, Prmt7, Smpd3, ENSMUSG00000060019, Cdh1, Pdf, Cyb5b, Nfat5, Nqo1, Psmd7,
Zfhx3, Dhodh, Marveld3, Zfp612, Vac14, Il34, ENSMUSG00000085068, ENSMUSG00000080396, Fcsk, Exosc6, Glg1, Rfwd3, Fa2h, Wdr59, Znrf1, Bcar1, Cfdp1, Kars1, Terf2ip, 4933408N05Rik, Wwox, Gm15655, Maf, Atmin, Gcsh,
Bco1, Cmip, Mir7077, Plcg2, Mphosph6, ENSMUSG00000074065, Osgin1, Necab2, Dnaaf1, Hsdl1, Kcng4, Atp2c2, Meak7, Klhl36, Usp10, ENSMUSG00000092329, Crispld2, Cibar2, Gse1, 1700016A09Rik, Mir7687, ENSMUSG00000097702, Clmb, Cox4i1, Emc8,
Gm27021, Irf8, Mthfsd, 1700030M09Rik, Fbxo31, Klhdc4, ENSMUSG00000077421, Gm37497, Zfp469, Il17c, Cyba, Snai3, Rnf166, Ctu2, Piezo1, Cdt1, ENSMUSG00000110658, Trappc2l, Galns, Cbfa2t3, Gm10612, Gm45893, Ankrd11, 2810013P06Rik, Spg7,
Rpl13, ENSMUSG00000064450, Cpne7, Chmp1a, Spata33, Spata2l, ENSMUSG00000097637, Fanca, Tcf25, Gm38092, Tubb3, Def8, Afg3l1, Drc4, Rhou, Rab4a, Abcb10, Taf5l, ENSMUSG00000089745, Pgbd5, Cog2, Capn9, 2310022B05Rik, Fam89a, Fsaf1,
Gnpat, Sprtn, Exoc8, Egln1, Disc1, Sipa1l2, Map10, Pcnx2, A730098A19Rik, Map3k21, Kcnk1, Slc35f3, Coa6, Tarbp1, Rbm34, Pard3, Nrp1, Mir1903, Itgb1, Gucy1a2, Kbtbd3, Aasdhppt, Dync2h1, Birc2, Birc3,
Yap1, Gm45494, Cfap300, Pgr, Mtmr2, Cep57, Fam76b, Endod1, Amotl1, Fut4, Med17, Bkgd, Smco4, Deup1, Slc36a4, Fat3, Chordc1, Zfp558, Gm23048, Fbxl12, Gm24067, Gm23008, S1pr2, Icam4, Gm26592,
Pde4a, Keap1, Kri1, Cdkn2d, Ap1m2, Slc44a2, Gm39302, AB124611, Yipf2, Timm29, Smarca4, Ldlr, ENSMUSG00000097155, Mir7083, Angptl8, Dock6, Swsap1, Rgl3, Gm16845, Ecsit, Elof1, ENSMUSG00000111856, Acp5, Pigyl, Zfp599,
Gm39307, Matcap2, Rp9, Bmper, Dpy19l2, Herpud2, Gm29642, Septin7, Eepd1, Glb1l2, ENSMUSG00000085449, Snx19, ENSMUSG00000111109, Adamts15, Adamts8, Prdm10, 4930517E14Rik, Nfrkb, Barx2, Arhgap32, Fli1, Ets1, Gm27240, Kirrel3, Tirap,
Rpusd4, Sir2l1, Cdon, Hyls1, Pate2, Chek1, Fez1, Pknox2, Tmem218, Slc37a2, Gm48081, Msantd2, Zfp202, Scn3b, ENSMUSG00000087047, Hspa8, Gm48565, Ubash3b, Mir100hg, ENSMUSG00000111462, ENSMUSG00000111726, Sorl1, Sc5d, Tbcel, ENSMUSG00000093745,
Grik4, ENSMUSG00000111133, Tlcd5, Pou2f3, Gm36799, Nectin1, Rnf26, Gm26737, Mcam, ENSMUSG00000097617, Nlrx1, Hinfp, C2cd2l, Dpagt1, H2ax, ENSMUSG00000105072, Gm48853, Hyou1, ENSMUSG00000111088, Cenatac, Gm47204, Bcl9l, Gm47205, Ddx6, Treh,
Phldb1, Arcn1, Tmem25, Gm48702, Kmt2a, ENSMUSG00000110773, Atp5mg, ENSMUSG00000111082, Mpzl3, Gm48840, Scn4b, Il10ra, Cep164, Bace1, Pcsk7, Rnf214, Sik3, ENSMUSG00000074373, Gm47528, Bud13, Cadm1, Gm47213, Gm5617, Rbm7, Zbtb16,
Zw10, ENSMUSG00000105991, Dlat, Ppp2r1b, Layn, Zc3h12c, Npat, Atm, Acat1, Cul5, Gm16124, Rab39a, Slc35f2, Dmxl2, Cib2, Idh3a, Dnaja4, Skic8, Ireb2, Psma4, AY074887, Chrnb4, Fbxo22, Nrg4, Tmem266,
Scaper, Gm7435, Tspan3, Lingo1, Snx33, Imp3, Ptpn9, Sin3a, Man2c1, Man2c1os, Neil1, Prmt2ip, Rpp25, Cox5a, Mpi, Ulk3, Clk3, Arid3b, ENSMUSG00000097604, Mir6385, Adpgk, Arih1, Pkm, Myo9a, Senp8,
Gm20275, Gm15507, ENSMUSG00000095956, Uaca, ENSMUSG00000052143, ENSMUSG00000111147, Tle3, ENSMUSG00000074256, Kif23, Coro2b, Cln6, Pias1, 2300009A05Rik, Gm16759, Smad6, Map2k1, Dis3l, Megf11, Dennd4a, Hacd3, ENSMUSG00000095892, Clpx, Rasl12, Plekho2, Rbpms2,
Snx22, Snx1, Dapk2, Usp3, Aph1b, Lactb, Gm22145, C2cd4a, Vps13c, Ice2, Anxa2, Mir3109, Bnip2, Gm28731, Myo1e, Mindy2, Gm10642, Myzap, Cgnl1, Gm37660, Gm37879, Zfp280d, Gm27253, Mns1, Tex9,
ENSMUSG00000095555, Rfx7, Nedd4, Prtg, Rsl24d1, Unc13c, Wdr72, Gm16551, Gm20649, Gm28182, Atosa, Myo5c, Mapk6, 4933433G15Rik, Scg3, Hmgcll1, Gm26903, Sack1b, Lrrc1, ENSMUSG00000099094, Elovl5, Fbxo9, Cilk1, Cgas, Mto1,
Gm17324, Eef1a1, Gm47430, Gm47499, Col12a1, Cox7a2, Filip1, Myo6, Htr1b, Mei4, Irak1bp1, Lca5, Elovl4, Ttk, Bckdhb, Gm36278, Tent5a, Tpbg, ENSMUSG00000056031, Ube3d, Rwdd2a, Pgm3, Cep162, ENSMUSG00000103710, Nt5e,
Snx14, Syncrip, Gm10634, Mthfsl, 9330159M07Rik, Gm26611, Rasgrf1, Ctsh, Tbc1d2b, Plscr1, Plscr4, Dipk2a, Chst2, Gm37805, Paqr9, Pcolce2, Gm16127, Trpc1, Atr, 1700065D16Rik, Xrn1, ENSMUSG00000097777, Gk5, Atp1b3, Rnf7,
Zbtb38, Pxylp1, Spsb4, Clstn2, Nmnat3, Copb2, ENSMUSG00000051074, Foxl2, Foxl2os, Faim, Pik3cb, Cep70, Gm38327, Armc8, Dbr1, Pccb, Gm5161, ENSMUSG00000057710, Cep63, Anapc13, Slco2a1, Rab6b, Srprb, Trf, ENSMUSG00000085168,
Nphp3, Gm33054, Nudt16, Aste1, Nek11, Col6a5, Gm24631, Glyctk, Dusp7, Rpl29, Acy1, Abhd14b, Abhd14a, Pcbp4, Gm28959, Gpr62, Parp3, Rrp9, Tex264, Manf, ENSMUSG00000090207, Cish, Gm17040, Cacna2d2, Tmem115,
Rassf1, ENSMUSG00000102300, Hyal2, Hyal1, ENSMUSG00000102324, Sema3f, Rbm6, Mon1a, Camkv, Gm37974, ENSMUSG00000088955, Gm38134, Amigo3, Rnf123, Apeh, 4930447F24Rik, Bsn, Gm37247, Gm37230, Dag1, Rhoa, Tcta, Gpx1, Usp4, Lamb2,
Usp19, Ndufaf3, ENSMUSG00000103103, Dalrd3, Wdr6, P4htm, Prkar2a, Tmem89, Col7a1, Ccdc51, Tma7, Plxnb1, Cdc25a, Map4, Smarcc1, Cspg5, Mir6236, Elp6, Scap, Kif9, Klhl18, Setd2, Nradd, Prss50, Rp31-ps19,
Lrrfip2, Mlh1, Epm2aip1, Pdcd6ip, 4930520O04Rik, Cnot10, Dync1li1, Cmtm6, Cmtm7, Cmtm8, Gpd1l, Osbpl10, Stt3b, ENSMUSG00000094630, Rbms3, Gm17396, Azi2, Gm33460, Golga4, Ctdspl, Gm2415, Gm16295, Plcd1, Acaa1b, Myd88,
Acaa1a, Xylb, Gorasp1, Ttc21a, Csrnp1, ENSMUSG00000111639, Slc25a38, Myrip, Entpd3, Gm34425, Gm39460, Ulk4, ENSMUSG00000110863, Trak1, Gm47092, Cck, Vipr1, Lyzl4, Ss18l2, Klhl40, Gm47108, Ccdc13, Higd1a, ENSMUSG00000111079, Gm26797,
Gm47128, Gm35454, Mir138-1, Gm47135, Tcaim, 1110059G10Rik, Kif15, Gm47159, Cdcp1, Tmem158, Lars2, Limd1, Ccr9, Slc6a20a, Gm17200, 2010315B03Rik, Usp27x, Gm14379, Flicr, Ppp1r3f, Prickle3, Plp2, Magix, Tfe3, Pim2,
Wdr13, Rbm3, Rbm3os, Porcn, B630019K06Rik, Mid1ip1, Gm14493, Bcor, Atp6ap2, AA414768, Usp9x, Ddx3x, Cask, Kdm6a, Gm14636, Chst7, Slc9a7, Rp2, Jade3, Ndufb11, Rbm10, Uba1, Cdk16, Mir5617, Syn1,
Uxt, A230072C01Rik, Gm5124, Klhl13, Gm14523, Wdr44, Dock11, Il13ra1, Lonrf3, Pgrmc1, Akap17b, Slc25a43, Upf3b, Ndufa1, Rnf113a1, ENSMUSG00000080942, Zbtb33, Stag2, Gm37564, Dcaf12l1, Smarca1, Zdhhc9, Utp14a, Bcorl1, Elf4,
Enox2, Igsf1, Gpc4, Gpc3, Pabir2, AW822252, Smim10l2a, Gm2155, Ints6l, Slc9a6, Zic3, Hmgb3, Vma21, Gabre, Gabrq, Zfp185, Pnck, Slc6a8, Abcd1, Gm14817, Pdzd4, Avpr2, Naa10, Irak1, Mir718,
Mir5132, Mecp2, Flna, Emd, Fam50a, Plxna3, Gab3, Rab39b, Gm25421, Pls3, Prkx, Prrg1, Tab3, Gk, Klhl15, Fam90a1b, Apoo, Gspt2, Spin4, Arhgef9, Ophn1, Yipf6, Pja1, Eda, Foxo4,
Cited1, Gm14858, Nap1l2, Jpx, ENSMUSG00000099189, Gm14860, Nexmif, Fgf16, Atp7a, Pgk1, Taf9b, Fndc3c1, ENSMUSG00000083210, Rps6ka6, Gm14939, Pcdh11x, Nap1l3, Cldn34c1, Diaph2, Drp2, Zmat1, 3632454L22Rik, Bex2, Rab9b, Slc25a53,
Gm15040, Rnf128, Morc4, Frmpd3, Tsc22d3, Mid2, Nxt2, Pak3, Fam120c, A230072E10Rik, Phf8, Iqsec2, Gpr143, Usp51, Sat1, Mbtps2, Cnksr2, Rps6ka3, Eif1ax, Sh3kbp1, Phka2, Scml2, Reps2, Ctps2, Zrsr2,
Pir, Ofd1, Trappc2, Tmsb4x, Prps2, Ddx3y, Sry
